Set: negative regulation of type 2 immune response
Species: Homo sapiens
Database: Harmonizome dataset GO Biological Process Annotations
Description: Any process that stops, prevents, or reduces the frequency, rate, or extent of a type 2 immune response. (Gene Ontology, GO_0002829)
Link: http://amigo.geneontology.org/amigo/term/GO:0002829
Set type: biological process
Association: gene-biological process associations from curated gene annotations
Measurement: association by literature curation

Genes (10):
BCL6, CCR2, HLX, IFNA2, IFNB1, IFNL1, IL27RA, NDFIP1, SOCS5, STAT6
